# protein C-terminus binding

Organism: Homo sapiens
Source: miEAA, miRPathDB GO Molecular function mature

microRNAs (15):
hsa-miR-4699-3p, hsa-let-7b-5p, hsa-miR-221-3p, hsa-miR-200c-3p, hsa-miR-34a-5p, hsa-let-7c-3p, hsa-miR-30a-5p, hsa-miR-135a-5p, hsa-miR-107, hsa-miR-125a-5p, hsa-miR-218-5p, hsa-miR-21-5p, hsa-miR-553, hsa-miR-203a-3p, hsa-miR-663a
